microRNA: gga-miR-184b-3p
Species: Gallus gallus
Database: miRDB v6.0
Method: targets predicted by MirTarget, scored from 50 to 100; a score above 80 is most likely real

Predicted targets, score 80 to 90 (61):
SLC8A1, LOC101748311, PRICKLE4, KLHL18, KRT5, WDR18, GATAD2A, LMCD1, TOR2A, CRY2, PALM, SOX13, ATG9A, MCF2, ELFN1, TAGLN, MYLKSML, TRAF2, LOC419080, ASIC4, MORN4, MXD1, MACROH2A2, CREB5, ADD1,
PHF19, IKZF1, RNF222, BCL11A, CAMK1D, TEX264, DNAJC6, BPTF, CNTNAP1, MBNL3, PIANP, SMYD5, NIM1K, NAA60, NPY6R, THYN1, ATXN2, HIC2, SLC35C1, ZNF710, AFMID, SMARCD2, NRBP1, SBNO2, FGF13,
LOXL3, RTKN2, SPTB, PNPLA1, GGT2, AP1B1, TRAIP, ASCL3, COL8A2, CILP, F13A1

Predicted targets, score 90 to 100 (21):
ABCA2, CDR2L, DAB2IP, DYM, FAM155B, FTL, GRM2, KCNIP2, KREMEN1, LOC396477, MAMDC4, NCAM1, NEUROD4, NHLH1, PAFAH1B2, PLAGL2, RNF166, SLC6A17, SMG6, SUPT3H, VSX2

Transcript models since retired from RefSeq, score 80 or more (77):
NM_001006144, XM_004937722, XM_004937723, XM_004937725, XM_004937731, XM_004938115, XM_004946111, XM_004949811, XM_015272675, XM_015277639, XM_015279013, XM_015279837, XM_015281090, XM_015281092, XM_015282270, XM_015282271, XM_015282273, XM_015282274, XM_015282275, XM_015282276, XM_015282277, XM_015283438, XM_015283439, XM_015283441, XM_015283442,
XM_015283443, XM_015283444, XM_015283445, XM_015283446, XM_015283447, XM_015283448, XM_015283449, XM_015283450, XM_015284982, XM_015287063, XM_015288794, XM_015288799, XM_015288805, XM_015288813, XM_015289856, XM_015291385, XM_015292484, XM_015292589, XM_015292590, XM_015292820, XM_015293802, XM_015294406, XM_015294643, XM_015295053, XM_015295567,
XM_015296438, XM_015296440, XM_015296458, XM_015296735, XM_015297052, XM_015297054, XM_015297072, XM_015297488, XM_015297491, XM_015298033, XM_015298034, XM_015298035, XM_015298036, XM_015298037, XM_015298038, XM_015298040, XM_015298041, XM_015298043, XM_015298359, XM_015298966, XM_015300041, XM_415281, XM_417326, XM_417330, XM_417506,
XM_425837, XM_425838
